RAF1 (Raf-1 proto-oncogene, serine/threonine kinase)
Homo sapiens, KEA3, PIPs library

Content: binding partners predicted by PIPs

Interacting proteins (250):
ADAM33, AHNAK, AMPH, AQP2, ARAF, ARHGEF1, ARPC4, ATP1A1, BAD, BCAR1, BCL2, BCL2L1, BID, BRAF, C1QBP, CASP3, CASP9, CBL, CBX3, CD44, CDC23, CDC25A, CDC25C, CDK11B, CDK5,
CDKN1B, CEBPB, CHRM2, COPE, CRKL, CSF1R, CSK, CSNK2A1, CTSZ, DAPK1, DNAJC7, DPP8, DUSP1, DUSP10, DUSP16, DUSP2, DUSP3, DUSP4, DUSP6, EGF, ELK1, ENO2, EP300, EPB41L3, EPOR,
EPRS1, ESR1, ETS1, FBXO4, FKBP1A, FLT1, FOS, FOSL2, FYN, GAB1, GABRR1, GJA1, GJB1, GNA12, GP5, GRAP, GRB10, GRB2, GRIN1, GRIN2A, GRIN2D, GRK2, GSK3A, HDAC4, HDAC5,
HIF1A, HLA-C, HNRNPD, HSF1, HSP90AB1, HSPA8, HSPB8, IGF1R, IKBKE, INSR, IRAK1, IRF7, IRS1, IRS2, JAK2, JDP2, JUN, JUND, KDM6A, KIT, KRT1, KRT18, KRT8, LCK, LCP2,
LEPR, LRRC7, LSP1, LYN, MAD1L1, MAP2K1, MAP2K2, MAP2K3, MAP3K14, MAPK1, MAPK3, MAPK7, MAPK8, MAPK8IP3, MAPT, MARK2, MATK, MDM4, MGMT, MICALL1, MINK1, MKNK1, MST1R, NAP1L1, NCF2,
NCK1, NCK2, NDP, NEK8, NES, NFIA, NGFR, NHERF2, NPPC, NPR3, NR4A2, NRAS, OSBPL6, OTUD7B, PAK1IP1, PAK4, PAPOLA, PARD3, PARD6A, PARVA, PDGFRA, PDGFRB, PDPK1, PEA15, PEBP1,
PELP1, PGAM1, PI4KB, PIK3R2, PIKFYVE, PLCB1, PLEKHA5, PPARA, PPID, PPP1R12C, PPP1R8, PPP2R5A, PRKACA, PRKACB, PRKACG, PRKCE, PRKCG, PRKCI, PRKCZ, PRKX, PSMC2, PTGIR, PTK2B, PTPN11, PTPN2,
PTPN7, PTPRA, PTPRC, PTPRE, PTPRR, RAB4A, RAC2, RACGAP1, RAD51, RAP1B, RASGRF1, RASGRP2, RAVER1, RCC1, REM1, RGS2, RHOB, RIN1, RNPS1, RPA2, RPS6KA1, RPS6KA2, RPS6KA3, RPS6KA4, SF1,
SH3BP5, SIRPA, SMAD2, SMAD4, SMAD7, SMARCA5, SNCA, SNCG, SNRNP200, SORBS3, SPTBN1, SRC, ST3GAL1, STAM2, STAT1, STAT3, STAT5A, STAT5B, STAT6, STK38, STK38L, STMN1, STMN2, SYK, TAF10,
TAL1, TAL2, TCF3, TDG, TEC, TESK1, TH, TOP2B, TP53, TPH1, TSC1, TSC2, TUBA4A, TUBB, TUBB2A, TYK2, UBAP2, UBTF, VAV1, WAS, YWHAB, YWHAG, ZAP70, ZBTB21, ZFP36
